Organism: Homo sapiens
Source: ChEA3 tissue library, lung
Content: genes co-expressed with the factor in samples of this tissue

Co-expressed genes (300):
GPX6 NDST4 SEMA5A ERVMER34-1 NUCLEOLINP1 BNIP3P1 PCGF1 ZNF580 SLC4A1APP1 ANKRD23 MRPS5 MAGEB3 HSPE1P27 SCAMP1 PIWIL2 CD160 RP11-257K9.8 RPL35P5 SSX7 CTD-2014N11.1 RP11-627K11.1 RPL9P28 CDIN1 TMEM126B DNAJC27
DND1 RPL7AP10 METTL15 HNRNPA1P3 TMED5 AC093698.1 KLHL32 RPSA2 FAM133DP BRCC3 RNF7 AC004129.9 RPUSD2 TSLIG2 ZNF530 CATIP RPL10P3 NEK2 ZNF774 HBD AC012454.4 IAH1 SMAGP RNF222 TUSC3
NDUFS6 HSPBAP1 RP11-475C16.1 ZRSR2 TLCD5 PCYOX1 KLHL42 CTD-2290C23.2 PKD2L2 EMC2 MTCO1P2 DMKN RP11-266L9.1 TOR1A LRRN3 FAM27D1 LRRC43 TRAPPC4 PIGBOS1 PRR13 TYW2 TMEM179B MED31 EHHADH CFAP300
RP5-961K14.2 AARSD1 RBM48 ABHD14A NSFL1C KCTD9P2 ZNF180 TBCCD1 ODR4 CNPY2 AAMDC RPL24P2 RP5-1198O20.5 SKP1P1 LDHBP1 SNU13 RP11-44F14.1 TTPA RGR RNF181 SOD1 IGHVII-20-3 KRABD5 RP11-33O4.2 RP5-1068B5.1
RP11-416L21.1 ZNHIT3 GOLIM4 EIF5P1 OR7E39P CLDN22 TIMM21 PSG6 PSMF1 CFAP418 RPS24P8 COQ10B RPS24P6 OR7E43P PFKFB1 ODCP JKAMP REXO2 KCTD9P4 CSK RP11-758N13.3 SLC9B1 MRPL53 SLC7A13 GLRA3
COPZ2 PDCD7 PIAS1 DIABLO RP11-244F12.1 RP11-294O2.1 MTCO1P25 P3H4 NAXE CYP17A1 METTL17 MRPL57 APTX FKBP2 RP13-383K5.4 TMEM258 SMIM19 NDUFV1 ALG1L9P PTN ETFA RIC3 SERHL2 CHEK1 GADD45GIP1
NOAZFP C15orf61 CLVS1 COX16 TXNRD2 RP11-254G11.1 NAA35 DYNC2LI1 AC069542.1 CMTM7 RP11-234N17.1 CWC15 BCRP2 RP3-393P12.1 TAF3 TIMM29 EXPH5 NDUFS8 NUDT2 ADSL DUXAP7 MTND1P10 MED10 PIGK DAPL1
MRPS31 TAF12 NDUFC1 AC016739.2 NDUFA3 ISCA2 RABIF ZNF764 C19orf53 CIAO2A CTB-50L17.14 TIRAP PTPN23 RP11-52B19.10 RPL12P17 CCDC167 SSX1 UQCR10 SNRPF AC007192.4 RPL12P10 COX7B DHRS7 MYG1 EIF3F
DARS1 TCERG1L TSEN15 GRIA3 MDP1 RP11-644F5.10 KPNA6 RTL8A RP11-941H19.2 NDUFB2 TRMT112 ZNF576 PHPT1 RPL15P3 GGPS1 PHAX SDR39U1 RABEPK EPHA10 ESD NKAPP1 SMIM26 AGMAT FBXW10 OTUB1
PPIL3 FIBP SNAPC1 VSTM2A PABPC1P11 UCHL3 CD320 SLC4A1AP QTRT1 MRPS18C MSRB2 TMEM223 AASDH CSTF1 ZNF202 ARL3 ACSL6 COMMD1 CREB3 TMEM11 RP11-461G12.2 MGC2752 GPR141 PRMT8 SMIM29
UBE2N RP3-461F17.3 ZNF2 TATDN1 LAMTOR2 AC019109.1 CHMP2A PGBD1 NOL12 POMP NDUFB4 AC005281.1 AL353898.1 TMEM35B PTAR1 PSMB3 ZNF564 ZNF548 PSMA7 TMEM267 DPY30 ZNF613 TMA16 ARL2 BUD23
EEF1E1 EIF3K AC016712.1 AC129778.2 NCBP2AS2 BHMT BTBD18 COX8A PSMD7 MRPS7 CWC25 ASB6 NIP7 DGUOK CLBA1 IFT22 NDUFA12 RP11-108M9.5 CINP HSD17B10 TRAPPC5 CNPY4 GEMIN7 PSMC6 STRA13

Transcription factor: SNAPC5 (small nuclear RNA activating complex polypeptide 5)
